Organism: Mus musculus
Source: MSigDB 2026.2.Mm, Mammalian Phenotype Ontology

Members (5):
- Adamts10 (ADAM metallopeptidase with thrombospondin type 1 motif 10)
- Fbn1 (fibrillin 1)
- Gnptab (N-acetylglucosamine-1-phosphate transferase, alpha and beta subunits)
- Dsg4 (desmoglein 4)
- Abca12 (ATP-binding cassette, sub-family A member 12)

Gene set: MP_INCREASED_SKIN_STIFFNESS
increased hardness of the skin with reduced ability to be stretched
Exact source: MP:0014659
